# amyotrophic lateral sclerosis type 16

Organism: Mus musculus
Source: Alliance of Genome Resources disease annotations
Evidence codes: IEA electronic annotation

An amyotrophic lateral sclerosis that has material basis in mutation in the SIGMAR1 gene (SETX) on chromosome 9.

Associated genes (1):
- Sigmar1 (sigma non-opioid intracellular receptor 1): implicated via orthology, IEA based on ERG2 (Sce), SIGMAR1 (Hsa)

Identifier: DOID:0060207
Synonyms: ALS16; amyotrophic lateral sclerosis 16; amyotrophic lateral sclerosis 16, juvenile
Parent terms: is a amyotrophic lateral sclerosis
